Organism: Homo sapiens
Source: ChEA3 tissue library, pancreas
Content: genes co-expressed with the factor in samples of this tissue

Co-expressed genes (300):
SCAND2P ZNF814 AL354822.1 ZNF587 RP11-252A24.2 ZNF7 ZNF713 ZNF383 ELMOD3 GABPB2 CFLAR CROCCP3 POLR2J3 LRIG2 ZBTB8A ZNF785 NRDE2 ZNF544 HINFP ZNF101 ZNF8 ZNF169 ZNF765 SPDYE16 ZNF611
ZNF233 ZNF789 GK5 TBC1D8B MPV17L ZNF665 INPP5B TSLIG3C N4BP2L2 SPDYE3 CATSPER2 WDR73 OPA3 HERC2P9 FAM227A ENOSF1 ZNF500 ZNF26 RILPL1 USHBP1 GTF2IRD2 DNASE1 MIPOL1 BLOC1S6 LRRC57
RP3-449O17.1 SPDYE10 ZNF347 ANKS3 SLC25A16 KCNK6 CCDC200 C5AR2 SPDYE5 RPAP2 ZNF283 C3orf62 KIAA1328 ZNF37BP AKAP9 SFXN2 NOPCHAP1 SLC60A2 SLC26A8 TRIM52 TMEM106A ADAMTSL3 BAZ2B CLUHP3 ZNF829
ODF2L ZNF506 PEX26 SPDYE1 SZT2 SPN ZNF70 FCAR CASP16P LA16C-431H6.6 C2orf92 SRGAP1 ARL17B TMEM266 CTC-281F24.3 ZNF791 AC017081.1 AC017081.3 CCDC57 TLCD2 SLC9A4 RGS12 RDH13 PDE4C DFFB
MYO18A POLR2J2 MORC4 RP11-229P13.2 IL12RB1 STAG3L2 PROSER3 SLC35E3 ZNF891 MRI1 PLEKHM1P1 SLC35A3 TIMM23B PCDHGA8 RRN3P3 ZNF432 SYT15 WASH6P TAF8 SMYD4 AC156455.2 TRIM73 MROH7 BMS1P1 USP8
LINC02210 SLC27A1 ZNF793 ZNF224 RP11-454F8.2 CCDC142 AC141586.5 ADGRD2 SFT2D2 SLC71A3P RP11-644F5.10 TMEM45A CYP3A5 IGHVII-30-43 TRPV1 AC005086.2 AGO3 GSDMB ZNF556 ZNF605 RP11-111M22.2 METTL2B TSPAN10 EFCAB6 RAD51D
GSG1 GTF2IP20 ING5 ASTN2 CEP89 ALPK1 RP11-974F13.5 CFAP74 STAG3L3 KPNA5 CROCCP2 NADSYN1 ORC4 ZSCAN30 INTU ZNF766 POU5F1 FBXW12 ZC3H12D AC009060.1 MSH5 PCSK7 NIBAN3 ZNF557 ATP9B
GGA1 GOLGB1 ZNF527 AGAP4 P2RX7 ACSF3 TMEM212 ZNF526 OR7D2 DIS3L2 SYNE2 NUTM2G LASP1NB CLN3 ZNF345 XAF1 MDM4 STRC XPNPEP3 NSUN5P1 SCART1 PCBD2 ABCB9 CTB-159G17.3 AP4S1
ZNF850 AP000347.2 CABP4 UBAP1L RP11-848G14.5 AF111168.1 TMEM120B C4orf36 SH2D3A GPR82 ZNF841 CICP27 CLK3 PABIR3 LY6G5B CHST12 CATSPERG SLC52A1 ANKMY1 PHYKPL EGFL8 AGAP5 AC004953.1 FUT6 ZBTB48
AC073333.1 IFT172 WDR97 TRIM56 SLFN12L AC004824.1 AC004824.2 PAPLN ASB3 RPS6KA5 CHFR SULT1B1 AC073657.1 ZNF431 ZNF621 ZNF385C BTBD19 FBXL20 NECTIN4-AS1 AC007000.10 SLC30A4 FAM228B NANOG SLC12A9 BORCS8
PIGL RNPC3 FRK ZBTB8B RP11-749H20.3 DNAAF1 GTF2IP12 RSKR CENATAC FBXO15 ECHDC2 XKR9 ZNF154 APBA3 RABL2A NBPF9 AGAP9 NMNAT1 NKTR ZNF321P NAIP CYP1A2 GOLGA2P5 RRN3P1 MAPKAPK5
NEK8 SPDYE2 TMEM182 NEIL1 ZNF280D CARD14 KCNJ14 EP400P1 HSH2D YIPF4 ADAM32 ABHD1 AC024560.3 ZBTB25 CCDC144BP MORN3 WTAPP1 ZNF382 RASEF FCRL5 ZNF276 IFT122 LDHAL6CP LRRC37A2 C1orf167

Transcription factor: ZNF440 (zinc finger protein 440)
